decreased monocyte cell number
Mus musculus (genes given as human orthologs), Harmonizome dataset MPO Gene-Phenotype Associations

Link: http://www.informatics.jax.org/searches/Phat.cgi?id=MP:0000223
Set type: phenotype
Association: gene-phenotype associations from phenotyping studies of knockout mice
Measurement: association by various assays depending on phenotype

Genes (35):
CSF1, LGALS3, IFNB1, SERPINB2, GNMT, CX3CR1, SORBS1, ARID4A, CX3CL1, CORO1A, LMO2, CLEC4E, CDKN1A, MRPL54, CHD7, IRF8, CSF1R, CCR2, CSF3R, FLT3LG, CCR3, SELL, KISS1R, TREM1, CSF3,
MFAP2, GPR68, ITGA4, RAG2, CEBPA, NRAS, GPSM3, CNN2, ARHGAP15, MTOR
